microRNA set: FAHD1
Species: Homo sapiens
Database: miEAA, miRTarBase mature

microRNAs (111):
- hsa-miR-106a-5p
- hsa-miR-106b-5p
- hsa-miR-10a-5p
- hsa-miR-10b-5p
- hsa-miR-1227-3p
- hsa-miR-1234-3p
- hsa-miR-1273h-5p
- hsa-miR-1285-3p
- hsa-miR-1302
- hsa-miR-1303
- hsa-miR-149-3p
- hsa-miR-150-5p
- hsa-miR-17-5p
- hsa-miR-1827
- hsa-miR-186-3p
- hsa-miR-1910-3p
- hsa-miR-193b-5p
- hsa-miR-20a-5p
- hsa-miR-20b-5p
- hsa-miR-2467-3p
- hsa-miR-302a-3p
- hsa-miR-302b-3p
- hsa-miR-302c-3p
- hsa-miR-302d-3p
- hsa-miR-302e
- hsa-miR-30a-5p
- hsa-miR-30b-3p
- hsa-miR-3122
- hsa-miR-3187-5p
- hsa-miR-3192-5p
- hsa-miR-3612
- hsa-miR-3620-3p
- hsa-miR-3689a-3p
- hsa-miR-3689b-3p
- hsa-miR-3689c
- hsa-miR-372-3p
- hsa-miR-373-3p
- hsa-miR-377-5p
- hsa-miR-378j
- hsa-miR-383-3p
- hsa-miR-3913-5p
- hsa-miR-3937
- hsa-miR-4252
- hsa-miR-4257
- hsa-miR-4298
- hsa-miR-4424
- hsa-miR-4426
- hsa-miR-450a-1-3p
- hsa-miR-4527
- hsa-miR-4537
- hsa-miR-455-3p
- hsa-miR-4647
- hsa-miR-4662a-5p
- hsa-miR-4662b
- hsa-miR-4707-3p
- hsa-miR-4728-5p
- hsa-miR-4782-5p
- hsa-miR-4793-3p
- hsa-miR-483-5p
- hsa-miR-490-3p
- hsa-miR-508-5p
- hsa-miR-512-3p
- hsa-miR-5186
- hsa-miR-5189-5p
- hsa-miR-519d-3p
- hsa-miR-520a-3p
- hsa-miR-520b-3p
- hsa-miR-520c-3p
- hsa-miR-520d-3p
- hsa-miR-520e-3p
- hsa-miR-520g-3p
- hsa-miR-520h
- hsa-miR-526b-3p
- hsa-miR-550b-2-5p
- hsa-miR-5706
- hsa-miR-6086
- hsa-miR-612
- hsa-miR-6499-3p
- hsa-miR-650
- hsa-miR-6503-5p
- hsa-miR-6511a-5p
- hsa-miR-6512-3p
- hsa-miR-6513-5p
- hsa-miR-6516-5p
- hsa-miR-661
- hsa-miR-6720-5p
- hsa-miR-6753-3p
- hsa-miR-6778-3p
- hsa-miR-6779-5p
- hsa-miR-6780a-5p
- hsa-miR-6785-5p
- hsa-miR-6786-3p
- hsa-miR-6799-5p
- hsa-miR-6802-3p
- hsa-miR-6832-5p
- hsa-miR-6839-5p
- hsa-miR-6849-3p
- hsa-miR-6860
- hsa-miR-6865-3p
- hsa-miR-6883-5p
- hsa-miR-7106-5p
- hsa-miR-7107-3p
- hsa-miR-7107-5p
- hsa-miR-766-3p
- hsa-miR-7703
- hsa-miR-7851-3p
- hsa-miR-7977
- hsa-miR-887-5p
- hsa-miR-92b-5p
- hsa-miR-93-5p
- hsa-miR-939-3p
